Organism: Homo sapiens
Source: Orphanet rare diseases and associated genes

Associated genes (1):
- MAPT (microtubule associated protein tau): major susceptibility factor

Disease: Progressive supranuclear palsy-corticobasal syndrome
An atypical variant of progressive supranuclear palsy (PSP), a rare late-onset neurodegenerative disease, characterized by a variable mixture of progressive asymmetric limb rigidity, apraxia, cortical sensory loss, alien limb, dystonia and bradykinesia that is unresponsive to levodopa. Postural instability and axial rigidity develop as the disease progresses. Neuropathological characteristics includes tau pathology and neuronal loss in specific brain areas, especially in the midfrontal and inferior parietal cortices.
Identifier: ORPHA:240103
Parent terms: is a Atypical progressive supranuclear palsy syndrome
